UFM1 transferase activity
Canis lupus familiaris, Gene Ontology annotations

Catalysis of the transfer of UFM1 from one protein to another via the reaction X-UFM1 + Y = Y-UFM1 + X, where both X-UFM1 and Y-UFM1 are covalent linkages.

Identifier: GO:0071568
Parent terms: is a ubiquitin-like protein transferase activity
Child terms with annotated genes: UFM1 conjugating enzyme activity (1); UFM1 ligase activity (1)
Aspect: molecular function
Evidence codes: IBA biological aspect of ancestor; IEA electronic annotation

Genes annotated directly (2):
- UFC1 (ubiquitin-fold modifier conjugating enzyme 1): enables, IBA; IEA
- UFL1 (UFM1 specific ligase 1): enables, IEA
